Organism: Mus musculus
Source: Gene Ontology annotations
Aspect: biological process
Evidence codes: IGI genetic interaction; IMP mutant phenotype

Genes annotated directly (7):
- Il2rg (interleukin 2 receptor, gamma chain): acts upstream of or within, IMP (positively regulates lymphocyte differentiation) PMID:23918385
- Inpp5d (inositol polyphosphate-5-phosphatase D): acts upstream of or within, IMP PMID:9620849
- Nckap1l (NCK associated protein 1 like): involved in, IMP PMID:19015308
- Prkdc (protein kinase, DNA activated, catalytic polypeptide): involved in, IMP PMID:32103174
- Stat5a (signal transducer and activator of transcription 5A): acts upstream of or within, IGI with Stat5b (positively regulates lymphocyte differentiation) PMID:15294943
- Stat5b (signal transducer and activator of transcription 5B): acts upstream of or within, IGI with Stat5a (positively regulates lymphocyte differentiation) PMID:15294943
- Xrcc6 (X-ray repair cross complementing 6): involved in, IMP PMID:32103174

Further genes annotated to more specific terms (137):
- Prkcz (protein kinase C, zeta)
- Sox4 (SRY (sex determining region Y)-box 4)
- Tox (thymocyte selection-associated high mobility group box)
- Il12a (interleukin 12a)
- Il1rl2 (interleukin 1 receptor-like 2)
- Tnfsf9 (tumor necrosis factor (ligand) superfamily, member 9)
- Ap3b1 (adaptor-related protein complex 3, beta 1 subunit)
- Spi1 (Spi-1 proto-oncogene)
- Mdk (midkine)
- Cyld (CYLD lysine 63 deubiquitinase)
- Hlx (H2.0-like homeobox)
- Lao1 (L-amino acid oxidase 1)
- Foxp3 (forkhead box P3)
- Il2 (interleukin 2)
- Shb (src homology 2 domain-containing transforming protein B)
- Ap3d1 (adaptor-related protein complex 3, delta 1 subunit)
- Pbrm1 (polybromo 1)
- Ambra1 (autophagy/beclin 1 regulator 1)
- Mmp14 (matrix metallopeptidase 14 (membrane-inserted))
- Smarce1 (SWI/SNF related BAF chromatin remodeling complex subunit E1)
- Il4i1 (interleukin 4 induced 1)
- Zfp609 (zinc finger protein 609)
- Smarca2 (SWI/SNF related BAF chromatin remodeling complex subunit ATPase 2)
- Xbp1 (X-box binding protein 1)
- Brd4 (bromodomain containing 4)
- Il7 (interleukin 7)
- Runx3 (runt related transcription factor 3)
- Cbfb (core binding factor beta)
- Runx1 (runt related transcription factor 1)
- Mir326 (microRNA 326)
- Pcid2 (PCI domain containing 2)
- Ikzf1 (IKAROS family zinc finger 1)
- Actl6a (actin-like 6A)
- Carmil2 (capping protein regulator and myosin 1 linker 2)
- Ccl19 (C-C motif chemokine ligand 19)
- Zbtb1 (zinc finger and BTB domain containing 1)
- Pck1 (phosphoenolpyruvate carboxykinase 1, cytosolic)
- Il4 (interleukin 4)
- Tgfbr2 (transforming growth factor, beta receptor II)
- Il4ra (interleukin 4 receptor, alpha)
- H2-Aa (histocompatibility 2, class II antigen A, alpha)
- Nkap (NFKB activating protein)
- Gli3 (GLI-Kruppel family member GLI3)
- Vnn1 (vanin 1)
- Nfkbiz (nuclear factor of kappa light polypeptide gene enhancer in B cells inhibitor, zeta)
- Il10 (interleukin 10)
- Il18 (interleukin 18)
- Gpr65 (G-protein coupled receptor 65)
- Nlrp3 (NLR family, pyrin domain containing 3)
- Smarcd2 (SWI/SNF related BAF chromatin remodeling complex subunit D2)
- Skint1 (selection and upkeep of intraepithelial T cells 1)
- Gimap3 (GTPase, IMAP family member 3)
- Tgfb1 (transforming growth factor, beta 1)
- Ppp2r3c (protein phosphatase 2, regulatory subunit B'', gamma)
- Malt1 (MALT1 paracaspase)
- Il7r (interleukin 7 receptor)
- Phf10 (PHD finger protein 10)
- Itpkb (inositol 1,4,5-trisphosphate 3-kinase B)
- Il36b (interleukin 36B)
- Socs1 (suppressor of cytokine signaling 1)
- Smarcd1 (SWI/SNF related BAF chromatin remodeling complex subunit D1)
- Sox12 (SRY (sex determining region Y)-box 12)
- Prdm1 (PR domain containing 1, with ZNF domain)
- Il15 (interleukin 15)
- Kat5 (K(lysine) acetyltransferase 5)
- Il23a (interleukin 23, alpha subunit p19)
- Shh (sonic hedgehog signaling molecule)
- Brd2 (bromodomain containing 2)
- Opa1 (OPA1, mitochondrial dynamin like GTPase)
- Il2ra (interleukin 2 receptor, alpha chain)
- Egr3 (early growth response 3)
- Pnp (purine-nucleoside phosphorylase)
- Dusp10 (dual specificity phosphatase 10)
- Cd27 (CD27 antigen)
- Lef1 (lymphoid enhancer binding factor 1)
- Smarcc1 (SWI/SNF related BAF chromatin remodeling complex subunit C1)
- Actl6b (actin-like 6B)
- Ihh (Indian hedgehog)
- Sox13 (SRY (sex determining region Y)-box 13)
- Sart1 (squamous cell carcinoma antigen recognized by T cells 1)
- Flt3l (FMS-like tyrosine kinase 3 ligand)
- Nfkbid (nuclear factor of kappa light polypeptide gene enhancer in B cells inhibitor, delta)
- Rara (retinoic acid receptor, alpha)
- Gata3 (GATA binding protein 3)
- Bad (BCL2-associated agonist of cell death)
- Lgals9 (lectin, galactose binding, soluble 9)
- Smarcb1 (SWI/SNF related BAF chromatin remodeling complex subunit B1)
- Ccr7 (C-C motif chemokine receptor 7)
- Cd83 (CD83 antigen)
- Smarca4 (SWI/SNF related, matrix associated, actin dependent regulator of chromatin, subfamily a, member 4)
- Rasgrp1 (RAS guanyl releasing protein 1)
- Tnfsf4 (tumor necrosis factor (ligand) superfamily, member 4)
- H2-DMa (histocompatibility 2, class II, locus DMa)
- Il21 (interleukin 21)
- Hsp90aa1 (heat shock protein 90, alpha (cytosolic), class A member 1)
- Pik3r6 (phosphoinositide-3-kinase regulatory subunit 6)
- Klhl25 (kelch-like 25)
- Ada (adenosine deaminase)
- Syk (spleen tyrosine kinase)
- Brd7 (bromodomain containing 7)
- 4930438A08Rik (RIKEN cDNA 4930438A08 gene)
- Cd46 (CD46 antigen, complement regulatory protein)
- Cd74 (CD74 antigen (invariant polypeptide of major histocompatibility complex, class II antigen-associated))
- Rhoh (ras homolog family member H)
- Axl (AXL receptor tyrosine kinase)
- Smarcc2 (SWI/SNF related BAF chromatin remodeling complex subunit C2)
- Vsir (V-set immunoregulatory receptor)
- Cd1d1 (CD1d1 antigen)
- Ccr2 (C-C motif chemokine receptor 2)
- Ptprc (protein tyrosine phosphatase receptor type C)
- Bcl6 (B cell leukemia/lymphoma 6)
- Zmiz1 (zinc finger, MIZ-type containing 1)
- Rag1 (recombination activating 1)
- Zbtb7b (zinc finger and BTB domain containing 7B)
- Btn2a2 (butyrophilin, subfamily 2, member A2)
- Ddrgk1 (DDRGK domain containing 1)
- Ep300 (E1A binding protein p300)
- Actb (actin, beta)
- Ripk2 (receptor (TNFRSF)-interacting serine-threonine kinase 2)
- Gas6 (growth arrest specific 6)
- Sash3 (SAM and SH3 domain containing 3)
- Lck (lck proto-oncogene, Src family tyrosine kinase)
- Anxa1 (annexin A1)
- Foxo3 (forkhead box O3)
- Atp11c (ATPase, class VI, type 11C)
- Adam8 (a disintegrin and metallopeptidase domain 8)
- Smarcd3 (SWI/SNF related BAF chromatin remodeling complex subunit D3)
- Arid1a (AT-rich interaction domain 1A)
- Il15ra (interleukin 15 receptor, alpha chain)
- Irf1 (interferon regulatory factor 1)
- Socs5 (suppressor of cytokine signaling 5)
- Gimap5 (GTPase, IMAP family member 5)
- Il6 (interleukin 6)
- Zap70 (zeta-chain (TCR) associated protein kinase)
- Tespa1 (thymocyte expressed, positive selection associated 1)
- Arid2 (AT-rich interaction domain 2)
- Rhoa (ras homolog family member A)

GO term: positive regulation of lymphocyte differentiation
Any process that activates or increases the frequency, rate or extent of lymphocyte differentiation.
Identifier: GO:0045621
Synonyms: up regulation of lymphocyte differentiation; up-regulation of lymphocyte differentiation; upregulation of lymphocyte differentiation
Parent terms: is a regulation of lymphocyte differentiation; is a positive regulation of lymphocyte activation; is a positive regulation of leukocyte differentiation
Regulates: positively regulates lymphocyte differentiation
Child terms with annotated genes: positive regulation of natural killer cell differentiation (12); positive regulation of B cell differentiation (21); positive regulation of T cell differentiation (126)
